Organism: Rattus norvegicus
Source: Rat Genome Database disease ontology annotations
Evidence codes: ISO sequence orthology

Genes annotated directly (1):
- Msx2 (msh homeobox 2): ISO from OMIM; ISO from ClinVar PMID:25741868

Disease: Parietal Foramina 1
Identifier: DOID:9004888
Synonyms: PFM1
Parent terms: is a parietal foramina
